Notch binding
Mus musculus, Gene Ontology annotations

Binding to a Notch (N) protein, a surface receptor.

Identifier: GO:0005112
Synonyms: N binding; Notch receptor binding
Parent terms: is a signaling receptor binding
Aspect: molecular function
Evidence codes: IBA biological aspect of ancestor; IDA direct assay; IEA electronic annotation; IPI physical interaction; ISO sequence orthology; ISS sequence or structural similarity; NAS non-traceable author statement

Genes annotated directly (25):
- Aak1 (AP2 associated kinase 1): enables, ISS; ISO
- Adam17 (a disintegrin and metallopeptidase domain 17): enables, ISS; IEA; ISO
- Atrnl1 (attractin like 1): enables, IBA
- Ccn3 (cellular communication network factor 3): enables, IEA; ISO
- Chac1 (ChaC, cation transport regulator 1): enables, IDA PMID:22445366
- Cul3 (cullin 3): enables, IEA; ISO PMID:25401743
- Dlk2 (delta like non-canonical Notch ligand 2): enables, IBA
- Dll1 (delta like canonical Notch ligand 1): enables, IPI with Notch2 PMID:10958687; IPI with Notch1 PMID:10958687; IPI with Notch1 PMID:18676613; IPI with Notch1 PMID:21985982; 3 more
- Dll3 (delta like canonical Notch ligand 3): enables, NAS PMID:9272948; IBA; ISO
- Dll4 (delta like canonical Notch ligand 4): enables, IDA PMID:10837024; IPI with Notch4 (has input Notch4) PMID:20947685; IBA; IEA; 1 more
- Dner (delta/notch-like EGF repeat containing): enables, IPI with Notch1 (has input Notch1) PMID:15965470; IBA
- Dtx1 (deltex 1, E3 ubiquitin ligase): enables, IEA; ISO
- Egfl7 (EGF-like domain 7): enables, IPI with Notch4 (has input Notch4) PMID:20947685
- Galnt11 (polypeptide N-acetylgalactosaminyltransferase 11): enables, ISS; IBA; IEA; ISO
- Hif1an (hypoxia-inducible factor 1, alpha subunit inhibitor): enables, ISS; IEA; ISO
- Jag1 (jagged 1): enables, IPI with Notch2 PMID:10551863; IPI with Notch1 PMID:10551863; IPI with Notch3 PMID:10551863; IPI with Notch2 PMID:10958687; 3 more
- Jag2 (jagged 2): enables, IPI with Notch2 PMID:10958687; IEA; IBA; ISO
- Kctd10 (potassium channel tetramerisation domain containing 10): enables, IEA; ISO PMID:25401743
- Megf10 (multiple EGF-like-domains 10): enables, IPI with Notch1 PMID:28498977; IBA; IEA; ISO
- Ncor2 (nuclear receptor co-repressor 2): enables, ISO
- Notch1 (notch 1): enables, IPI with Notch4 (has input Notch4) PMID:24667410
- Notch4 (notch 4): enables, IPI with Notch1 (has input Notch1) PMID:24667410; IBA
- Sned1 (sushi, nidogen and EGF-like domains 1): enables, IBA
- Snw1 (SNW domain containing 1): enables, ISO
- Tcim (transcriptional and immune response regulator): enables, IBA; IEA; ISO
